Organism: Homo sapiens
Source: Harmonizome dataset GWASdb SNP-Phenotype Associations
Set type: phenotype
Association: gene-phenotype associations by manual GWAS curation
Measurement: genetic association by data aggregation from genome-wide association and other genetic association studies

Genes (134):
- HBB (hemoglobin subunit beta)
- OR51F1 (olfactory receptor family 51 subfamily F member 1)
- OR51B5 (olfactory receptor family 51 subfamily B member 5)
- ABO (ABO, alpha 1-3-N-acetylgalactosaminyltransferase and alpha 1-3-galactosyltransferase)
- ATP2B4 (ATPase plasma membrane Ca2+ transporting 4)
- LRP1 (LDL receptor related protein 1)
- TRPM8 (transient receptor potential cation channel subfamily M member 8)
- CDH13 (cadherin 13)
- POMGNT2 (protein O-linked mannose N-acetylglucosaminyltransferase 2 (beta 1,4-))
- ZNF804A (zinc finger protein 804A)
- PRDM16 (PR/SET domain 16)
- DDC (dopa decarboxylase)
- NR1I2 (nuclear receptor subfamily 1 group I member 2)
- OR51E2 (olfactory receptor family 51 subfamily E member 2)
- MAST2 (microtubule associated serine/threonine kinase 2)
- DIS3L2 (DIS3 like 3'-5' exoribonuclease 2)
- SLC24A3 (solute carrier family 24 member 3)
- MTHFD1L (methylenetetrahydrofolate dehydrogenase (NADP+ dependent) 1 like)
- PLXNA4 (plexin A4)
- CNNM1 (cyclin and CBS domain divalent metal cation transport mediator 1)
- PLEKHA6 (pleckstrin homology domain containing A6)
- PRKN (parkin RBR E3 ubiquitin protein ligase)
- FAM53B (family with sequence similarity 53 member B)
- CIAPIN1 (cytokine induced apoptosis inhibitor 1)
- STON2 (stonin 2)
- MAML2 (mastermind like transcriptional coactivator 2)
- WWOX (WW domain containing oxidoreductase)
- MEIS1 (Meis homeobox 1)
- MTMR10 (myotubularin related protein 10)
- HNMT (histamine N-methyltransferase)
- POLR2C (RNA polymerase II subunit C)
- STAC (SH3 and cysteine rich domain)
- TSHZ2 (teashirt zinc finger homeobox 2)
- HNRNPUL1 (heterogeneous nuclear ribonucleoprotein U like 1)
- PHACTR1 (phosphatase and actin regulator 1)
- OR13D1 (olfactory receptor family 13 subfamily D member 1)
- CHST11 (carbohydrate sulfotransferase 11)
- GABRG3 (gamma-aminobutyric acid type A receptor subunit gamma3)
- LRRTM4 (leucine rich repeat transmembrane neuronal 4)
- LOC648987
- ZNF329 (zinc finger protein 329)
- RYR2 (ryanodine receptor 2)
- HIVEP3 (HIVEP zinc finger 3)
- OPCML (opioid binding protein/cell adhesion molecule like)
- LOC400927
- LINC01587 (long independently transcribed non-coding RNA 1587)
- SUGCT (succinyl-CoA:glutarate-CoA transferase)
- DCLK1 (doublecortin like kinase 1)
- ASTN2 (astrotactin 2)
- DEPTOR (DEP domain containing MTOR interacting protein)
- MEF2D (myocyte enhancer factor 2D)
- FBN2 (fibrillin 2)
- ADARB2 (adenosine deaminase RNA specific B2 (inactive))
- RABGAP1L (RAB GTPase activating protein 1 like)
- HPSE2 (heparanase 2 (inactive))
- SUV39H2 (SUV39H2 histone lysine methyltransferase)
- IRAG1 (inositol 1,4,5-triphosphate receptor associated 1)
- SMYD3 (SET and MYND domain containing 3)
- KCNK5 (potassium two pore domain channel subfamily K member 5)
- ACTN4 (actinin alpha 4)
- TGFB1 (transforming growth factor beta 1)
- FOXP1 (forkhead box P1)
- KSR2 (kinase suppressor of ras 2)
- CTNNA3 (catenin alpha 3)
- ATF7 (activating transcription factor 7)
- NEDD4L (NEDD4 like E3 ubiquitin protein ligase)
- CTIF (cap binding complex dependent translation initiation factor)
- FARP1 (FERM, ARH/RhoGEF and pleckstrin domain protein 1)
- SORBS1 (sorbin and SH3 domain containing 1)
- HAUS1 (HAUS augmin like complex subunit 1)
- LEPROTL1 (leptin receptor overlapping transcript like 1)
- PRKG1 (protein kinase cGMP-dependent 1)
- CNNM2 (cyclin and CBS domain divalent metal cation transport mediator 2)
- MMP17 (matrix metallopeptidase 17)
- WAPL (WAPL cohesin release factor)
- MRPL37 (mitochondrial ribosomal protein L37)
- WASL (WASP like actin nucleation promoting factor)
- MARCHF4 (membrane associated ring-CH-type finger 4)
- VSTM4 (V-set and transmembrane domain containing 4)
- TRMT9B (tRNA methyltransferase 9B (putative))
- ADAMTSL1 (ADAMTS like 1)
- ARL15 (ARF like GTPase 15)
- LIMCH1 (LIM and calponin homology domains 1)
- RSU1 (Ras suppressor protein 1)
- ZDHHC6 (zDHHC palmitoyltransferase 6)
- KANK1 (KN motif and ankyrin repeat domains 1)
- GFRA1 (GDNF family receptor alpha 1)
- NRP1 (neuropilin 1)
- CDH4 (cadherin 4)
- CDKN2B-AS1 (CDKN2B and CDKN2A antisense cis and trans regulatory RNA 1)
- CHRM2 (cholinergic receptor muscarinic 2)
- CYP2C19 (cytochrome P450 family 2 subfamily C member 19)
- SNX24 (sorting nexin 24)
- INSIG2 (insulin induced gene 2)
- NSD1 (nuclear receptor binding SET domain protein 1)
- SLC35D2 (solute carrier family 35 member D2)
- SV2C (synaptic vesicle glycoprotein 2C)
- ADRA1B (adrenoceptor alpha 1B)
- PHF20 (PHD finger protein 20)
- IGLL1 (immunoglobulin lambda like polypeptide 1)
- FRMD4A (FERM domain containing 4A)
- COX7B2 (cytochrome c oxidase subunit 7B2)
- TBXAS1 (thromboxane A synthase 1)
- PTPRD (protein tyrosine phosphatase receptor type D)
- BPIFC (BPI fold containing family C)
- CASZ1 (castor zinc finger 1)
- STK10 (serine/threonine kinase 10)
- NBEA (neurobeachin)
- ZNF555 (zinc finger protein 555)
- ALDH18A1 (aldehyde dehydrogenase 18 family member A1)
- NF1 (neurofibromin 1)
- SVEP1 (sushi, von Willebrand factor type A, EGF and pentraxin domain containing 1)
- ALK (ALK receptor tyrosine kinase)
- CYRIB (CYFIP related Rac1 interactor B)
- MYLK4 (myosin light chain kinase family member 4)
- ZNF311 (zinc finger protein 311)
- NXPH1 (neurexophilin 1)
- NAV2 (neuron navigator 2)
- COG3 (component of oligomeric golgi complex 3)
- GRM7 (glutamate metabotropic receptor 7)
- LARS2 (leucyl-tRNA synthetase 2, mitochondrial)
- MYO3B (myosin IIIB)
- SLC17A8 (solute carrier family 17 member 8)
- CHRNA1 (cholinergic receptor nicotinic alpha 1 subunit)
- MAP3K5 (mitogen-activated protein kinase kinase kinase 5)
- CAMTA1 (calmodulin binding transcription activator 1)
- NALF1 (NALCN channel auxiliary factor 1)
- MAGI2 (membrane associated guanylate kinase, WW and PDZ domain containing 2)
- STK39 (serine/threonine kinase 39)
- RASSF5 (Ras association domain family member 5)
- GOLM1 (golgi membrane protein 1)
- SLC24A2 (solute carrier family 24 member 2)
- IQGAP2 (IQ motif containing GTPase activating protein 2)
- CHST15 (carbohydrate sulfotransferase 15)

Gene set: headache
Cephalgia, or pain sensed in various parts of the head, not confined to the area of distribution of any nerve. (Human Phenotype Ontology, HP_0002315)
Link: http://jjwanglab.org/gwasdb/gwasdb2/gwasdb2/go_trait/HP:0002315
